# CEBPA 26348894 ChIP-Seq LIVER Mouse

Organism: Mus musculus
Source: Enrichr library ChEA 2022
Set type: target genes near binding peaks of a transcription factor in ChIP experiments
Resource: https://maayanlab.cloud/chea3/

Genes (1597):
Pcdhga9, Ccnd2, Epha6, Hoxa4, Fam170a, Bst1, Htra3, Ap4s1, Trpm1, Supt4a, Hnrnpul2, Riok2, Psph, Papolb, Tmigd1, Mrps16, Gpt2, Thumpd1, Lrrc8e, Nfe2l3, Pla2g2d, Rab20, Aen, CEACAM21, OR5H15,
Or10x1, Cadps, Ankrd35, Ivl, TMSB15B, Gyg1, ZNF570, Man2c1, Pcsk6, Wwp1, Abca4, Comtd1, Klrc3, Mbd3l1, Nr2f2, OR5K2, Cxcl12, Lce3e, Cav3, Plin4, Ppp3r2, Yipf7, Kif27, Nr3c2, Sdsl,
Steap3, Syt16, Wdsub1, Ms4a14, Exoc6b, Marco, Armc5, Ppat, Uba52, Rfc3, Tmco6, ZNF460, Camk2n1, Trpc6, Prdm13, Spink14, Evl, Mbnl1, Bbs2, Cadm2, FBN3, Sp2, Cds1, Iqcb1, Trim5,
Arl6, Ccdc68, Slc5a7, Ccnb2, Myo1e, Pls1, Neurod4, Or4d11, Psmg2, Tas2r120, Spata22, Plekha8, Cux2, Fshr, Usp47, Srebf1, OR5K4, Gpatch3, OR4D9, Pla2r1, Supt16, Gk5, Dbx1, Slc1a6, Eno1,
Anks1, GYPE, Brca2, Oxct2a, Esd, Pygm, Hexim2, Prkd3, ZNF527, Rspo1, Sec31a, Bst2, Sema6b, Rhoa, Spdef, Setd1a, ZNF132, Wdr31, Pgpep1l, Pilra, Lypd6, Zwilch, Pdhx, Kcns3, Ghrl,
Tpbg, Pycard, Hdhd3, Or10q1, Pmvk, Vta1, Glyr1, Ppie, Gap43, Plxnd1, Cpsf7, Rbm43, Cxcl16, Tnfaip8, Lpcat2, Rfk, Syncrip, Scnn1b, Cd180, FGFBP2, Myh15, Spam1, ZNF620, Zfp326, AQP10,
Allc, Il1rl1, Ift20, Nup85, Ccl5, PARP15, Zik1, Mbnl3, Slc7a11, Zfp146, Arhgap9, Aspm, Golph3, Frat1, Lmna, Pcdhb4, Gzmb, Ccna2, Gypc, Prdx5, Tpd52l1, Ildr2, Myh10, Arhgef11, Nfkb1,
Sprr2d, OR6Q1, Ifna1, S100a1, Trpc7, Parp12, Psip1, Cysltr2, ZNF594, Cpne2, Cnot2, Tmem184c, Slc25a41, Chst1, Ticam1, Sox6, Nit1, Fn3krp, Parp11, Gpc5, Rgs8, Vasn, Zfp750, Bbs5, Sall2,
Srp54a, Ipo5, Acad9, Commd2, Arhgef12, Fzd8, Gbp6, NLRP11, Ctsb, Lhx8, Ncapd2, FAM72B, Foxk2, Slc46a1, Onecut1, Krt6a, Gucy1a2, Zbtb7a, Icam1, Rdh14, ZNF320, Fank1, Cpt1a, Nfe2l1, Ppp1r12c,
Synpo, Zfr, Adam22, Snx24, Kctd4, Mrap2, Nipa2, Dpf1, Slc1a5, Msl3, Kcnma1, Prkg2, Amelx, Lcp1, Tox4, Dmrtc2, Mllt1, Ifna10, PSORS1C1, ZNF799, Zfp800, Morc1, Fam135a, Or52e4, Mta2, Il15ra,
Usp30, Rnf11, Avil, Ppih, Tyrobp, Il7, Elk3, Spast, Zfp36l2, Lgr5, Plin1, Appl2, Tifab, Rock2, Ankrd69, Ccdc112, Lef1, Foxr1, Kbtbd8, Nek3, CCL14, Rbm28, Ubac2, Angel1, ZNF333,
Grk5, Alk, Pcdhb14, Dcxr, Cox10, Mc5r, Rab5a, Rab8b, Gprc5d, Elp2, ZNF772, Ttc39a, DUSP13, Cd177, Dppa3, Atg16l2, Slc25a2, Arpp19, Vwa3a, Lrrc39, Wdr33, Rtkn, Adamts18, Gbe1, Pdilt,
Afg3l2, Necab1, Hax1, Klc4, Chrna5, Dzip1, Kbtbd6, Clgn, Ttc4, OR4C13, Snw1, Gxylt2, Mogat2, Commd6, Spin3-ps, Myo15b, Ube3a, Cog3, ZNF180, Hopx, Cebpd, Casr, Or10a5, Pex2, Pkia,
Cobll1, Stmn4, Slc26a2, Or9q1, ZNF813, Spc25, Ccl26, Il1f10, TSSK1B, HLA-DMB, Irak2, Morf4l1, Pnpla1, Lrguk, Plscr1, Cyp26c1, Ptx3, OR1S1, Ifih1, Or51b6, Slc30a6, Teddm1a, CCL16, Nrtn, Fgd5,
Zbtb25, Casp14, OR51A4, Rps24, Eif4ebp1, Rnase9, Armc8, Csad, SPDYC, Cbx2, Twsg1, Cic, Unc5d, Gjd2, Dbf4, Foxb2, Elavl3, Pcdh10, Zscan2, Lyg1, Tmem219, Bclaf1, Gkn2, Alkbh8, Dscaml1,
Mtmr9, Jakmip1, Arhgap19, Bcl7b, Wt1, ZNF780A, Coro7, SLCO1A2, Lman1l, B4galt4, Phc2, Or52n1, Prdm9, Leap2, Chst11, Kcnh5, Pde12, Zfp637, Nedd4l, Zscan5b, Sfxn4, Ddx19b, SLFN13, Pou1f1, Stk32a,
Cyth3, Gin1, Tmem97, Ncln, B3gnt2, Rab21, Spint2, Terf1, Vstm2b, Tmprss13, Gsdmc, Smad5, Me3, DEFB114, Sprr2f, Sh2b3, Fblim1, Tesk2, Zfp467, Nherf1, Stxbp3, Tnfsf18, ZNF493, Ern2, Mrps31,
Vdac2, UGT2B28, Clptm1, Polr3a, Fut2b, Srgn, Fcgr4, Morn4, ZNF843, Acyp1, Gchfr, Traf1, Cnot1, Wnt2b, Serpinh1, Tpra1, Mks1, Fasl, Tut1, Pars2, Nek4, Mea1, Ulk3, ZNF155, Mal2,
Gemin6, Smyd5, HLA-E, Actc1, Zscan18, Grpel1, Tia1, ZNF573, Zfp14, Dcst2, Ube2q1, Cpeb1, OVCH1, Dpysl3, ZNF134, Nherf4, Pcdha5, Lect2, Lrrtm3, Zxdb, Smad6, Lonrf1, Ammecr1l, Stambpl1, Aplf,
Lgals4, Klhdc10, OCM2, Hint1, Parp2, C1ql1, Sorcs2, Ezh2, Slc38a11, ZNF221, Tmem161b, Scn3a, POTEE, Gch1, Ppif, Heatr5b, ZNF446, Tgfa, Ddx21, Plekhh1, Tatdn1, Ivd, Mrfap1, Gfi1, Qrich2,
Or52b6, Fastk, Usp48, Mybbp1a, Osbpl9, Emilin1, Prkg1, Golgb1, Ms4a3, Negr1, ZNF429, Or52b2, Tecrl, Fam110b, Sftpd, Cd52, Gzma, PRAMEF5, Eml3, Galt, Zfp638, Adra1a, Ttc29, Cldn7, Gimap4,
Nol7, POU5F1B, Ttll6, Lrrc8c, Tmem182, Ptar1, Rpl6, Rfx4, Wdr5b, Ckm, Prl, Fign, Maz, Il1rn, Steap2, Iqcf5, Tmed10, Usp42, Meis2, Mmp8, Pla2g2e, Map6, Crot, Dhps, Atp10d,
Kcnk5, Mageb16, Dmp1, Pcdhb11, Nefm, Pax7, Ankrd13b, Oas1b, Tspan8, Scamp3, Glis2, Snai2, DEFB136, Tmem150b, Btf3l4, Polk, Pgr, Dus1l, Ddhd2, Myl2, Hoxa10, Yipf6, Snupn, Gphr, Hook2,
Os9, Cbl, Or51a7, Dact3, Ston1, Dck, Arl8b, Pdc, Ccnc, Or6c75, Ppp1r9a, Rnase10, Scrn1, Lyrm7, Slc1a4, Csf3r, Tada3, Tnfsf4, Rit1, ZNF749, Acat1, G6pc2, Rfng, Parva, Spcs2,
FRG2C, Agap3, Npas1, Ptprr, Polr3g, Fkbp14, Siglec15, ZNF773, Ndufs5, Hps3, ZNF222, Hoxb6, Vrk2, Rundc3b, Cacng4, Dync1li1, KIR2DL3, Dnmbp, Parp4, Pou5f1, Efna5, Slc7a8, Slc35d2, Insl5, Grhpr,
Myoz3, Colec11, ZNF688, Jakmip2, Zfp629, Adamts4, CEACAM7, Rwdd3, Pgf, LAMB4, Zp1, Vwa2, Slain2, Rbm8a, Nfkb2, Btnl4, Atp11c, Igsf8, HLA-B, ZNF785, Mbd4, Syt1, Paip2b, Krt7, C1ql3,
Ociad2, Or51m1, Zfp628, Lrp2, Ca4, Krt74, Hk2, Rnf135, Trim29, Fndc5, ZNF700, Leprot, Cep97, Msc, Golga4, Tex101, Epha7, Gabra4, Cpz, Alg8, Brd2, Bckdha, Coro2a, Or13c9, Prss54,
Prelid2, Ing3, CYP2B6, Fgf23, Smarcc2, Mysm1, Thrap3, Tspan18, Fcgbp, Zc3h12c, Kif2b, Acot2, Asb7, Necap2, Slc25a19, Dnajc5g, Taf7l, B3galt2, Reg4, Suclg1, Arl6ip5, Ccpg1, Ppfia1, OR5AC2, Tmprss5,
Nmbr, Hmbs, Rab25, Pggt1b, Emb, Tspan3, MCHR2, Gata4, Tmem126b, Dnajc15, Mppe1, Slc6a4, Dcaf4, Dlx1, Macc1, Fbxl17, Loxl2, Lypd3, Osbpl8, N4bp2, S100a16, Tmem167, Habp2, Strn, Rps25,
Sec63, Rasl11b, Tmx1, Spag7, Taok2, Xdh, ZNF576, Ash1l, Snx6, Pnpla6, Ythdf3, Ino80b, Ogg1, Dhrs11, Dnajb14, ZNF189, Daam2, Zscan12, Panx1, Pex11g, RAB6C, Rhoh, Peg3, Sh2d5, Macf1,
Hyal4, Tatdn2, Cdx1, Snrnp200, PNLIPRP3, Fem1a, Dpp4, Mcm3, Fbln5, Diras2, Prrt1, Jph3, Exosc9, Nipsnap3a, Hspa2, Spns1, Chchd5, Crispld1, Hoxa1, Fam78b, Krt71, Tmem135, Fbxo42, Htatsf1, Sh3rf3,
Txnrd3, Ltk, Mrgprd, Ccnt2, Aldh7a1, Otud3, Ptpn2, Pram1, Gpx8, Pou6f2, Ypel3, Erf, Ambn, Acsbg1, Tbc1d15, Mtmr10, 6430548M08Rik, Cox5a, Cep55, Slc6a7, Rpl11, Dpysl5, Htr7, Uqcrc2, Sync,
Tmem196, RPSAP58, Maml3, Cep164, Adamts10, Prickle1, Mkx, Tbc1d12, Clcc1, Ermn, Tm9sf3, Rasa3, Asb13, Mgll, Snrpa1, Nek9, Nt5e, Ybx1, Sdk2, SPINK9, Btbd16, Gsta2, Zfp423, Cdsn, Pik3c3,
S100A12, Rab9b, Ankrd34c, Nell2, Vps11, Baz2b, Ide, Stau2, Tcf21, Oxr1, Pglyrp1, Aqp11, Hesx1, Creb3l2, Fgf14, Pard6g, PRB4, Adi1, Glyctk, Tmco5a, Lrfn3, Ppp2r2c, Cfl2, Pramel14, Rai14,
Chad, Efemp2, Atp2a1, Ankle1, Cd2ap, Tulp1, Rpl24, Npat, Il18r1, Slc22a23, Cchcr1, Myo1a, Sacs, Topbp1, Acacb, Pcdha6, Esrp1, Grm2, Hoxb8, Zfr2, E2f2, Commd10, Trp53i11, Nid2, Prpsap1,
Enam, Oscp1, Gng8, Dhx33, Klf4, Mat2a, Timp4, Tbc1d8, Mrpl46, Nrp1, Dync1i1, Ncoa7, Coro6, Krt5, Rbp4, Oip5, C1qtnf9, Sema3g, Trim54, Exoc6, Cidec, Nr2e1, Dnajb9, Snap91, Fancc,
Myl12b, CYP2A13, Slc25a15, Dtx3, Dnase2b, Itgbl1, C8a, Trps1, Fgfbp1, Pcyox1, Grk1, Ndufc2, Ccl22, Dpy30, ZNF607, Ube2q2, Rogdi, Gtf2ird1, Emp2, Bmp8a, Kpnb1, Mypop, Prrx1, Atp2a3, Spink6,
Dll3, S100a13, Alg14, Acvr1b, Map3k14, Myoz1, Nrcam, Cd302, Irs2, Nudt3, Slc6a1, Ptch2, Ptger1, Efnb1, Sp6, Or10j5, Trpc4, Fkbp2, F10, Calcoco2, Efcab5, Anxa5, Lsm10, Ugcg, Yif1b,
Nudt9, Apoa1, Ate1, Slc67a2, Itgam, Hbegf, Ptgs2, Vim, Tmem132e, SSX3, Oaz3, Trim9, Ephx4, Irak3, Dut, Cpb1, Mpi, Mthfsd, Ciita, ZNF565, Kbtbd7, Psd3, Nr2f6, Ppm1m, Jak1,
Dlx2, St6galnac1, Bcap29, Slc30a8, Ptprz1, Tm4sf1, Id3, Wasl, Eps8l1, Qpctl, Anapc4, Fstl4, Epb42, ZNF345, Eaf2, Smarcd3, ZNF763, Fcrl1, GTF2IRD2B, Uros, Mrps15, Lat, Lix1l, Dazap2, Aasdhppt,
Sik3, Rab2b, Sil1, Tbc1d10c, Dgkz, Mdga2, Nipsnap3b, Rgs16, B3gnt6, Dync2h1, Rab11fip1, GOLGA8A, Gpr152, ZNF420, Tmem145, Scart1, Tex19.1, Irx1, Ddi2, Impdh2, Cela3b, Nup153, P2ry6, OR10G2, Nans,
Rnf13, Mrpl4, Kcna2, Porcn, Edem1, Cox18, Pou2f2, Hcls1, Sumf2, Srp72, Hp1bp3, Usp53, Iqcf6, Entpd3, Cybrd1, Sub1, Sirt1, ZNF19, Cwc25, Ap4m1, Col9a1, Ppp2r2a, Pi4k2a, Tmem132a, Thap2,
Foxd1, Iqub, Nrg2, Chsy3, Arid3b, Reg3a, Pcdhb12, Bcl11a, Vash1, Prkd2, Mlh1, Marveld3, Trappc3, Cd74, Mfap5, Thrsp, Trpc1, Irgq, Mef2a, Seh1l, Nrg4, Gda, Iqgap1, LILRB1, Atg9b,
Brs3, Csnk1g3, Nat2, Zdhhc20, Cetn3, Creg1, Vegfb, Mmp7, Soat2, Cdk5rap2, Gpr26, Gad2, Memo1, PSG2, Cpa3, Zfp513, Cd86, Ube4b, Rpusd3, Tspyl1, Hnrnpm, Gsx2, Sprr4, Wdfy2, Olfml1,
Sft2d2, Kir3dl1, Hey2, Taf6, Ap3m2, Actn1, Fgf10, Sostdc1, Rgs4, Aldh3b2, Mrpl21, Arl6ip1, Rpp25, Lce1m, C1QTNF9B, Tprg1l, Lama3, Tnfaip3, Plbd2, Diaph3, Btaf1, Gps1, Pafah2, Slc39a11, Tcta,
Tnks2, Dlg2, ZNF791, Hadha, Rdm1, Trdmt1, Dmxl1, Fbxo41, Epha10, R3hcc1, Mrs2, Zfp418, Ptgir, Rfpl4b, Bbs7, Sell, Ackr5, Scnn1g, ZNF292, Mrgprh, Pigb, Ppfia2, Zc3h12a, Sltm, Cebpz,
Lpar1, Nanos1, Or4d2, Adam15, Nup98, Ankrd34a, Mmd2, Antxr1, Adap2, Mettl8, Slc17a4, Bsnd, SPRR2A, Cdc73, Slc7a3, Or3a1, Kcnj3, Ndufb9, TRIM48, Rnf157, Pcdhb10, Wdr93, Kcnt2, Arhgap10, Arhgap21, Nipbl,
Plod2, Best2, Klhl38, Myf5, Omg, FUT6, Lipc, Zfp318, Ap2b1, Fgfbp3, Lpo, Mthfd1, Polb, Krt83, Egr2, Nudt13, Sgms2, Xkr4, Or6n2, Phlpp1, Tex10, Capn1, Gphb5, Snx15, Synm,
Glrx2, Tmc3, Fn3k, Dpm3, Larp1b, Pfdn6, Rsph9, Zdhhc7, Gabarapl1, Gkn1, Slc35b4, Fcho1, Cdh13, KIAA1958, PGBD4, Gon4l, Prom1, Sars2, Sectm1b, Srrm3, Gale, Nobox, Gm13377, Fadd, Ttc21b,
S1pr5, ZNF485, Tmem39a, Rps7, C3ar1, Myo7a, Acvr1c, Calhm2, Aknad1, Cep57, Mapk1ip1l, Sirt6, Eomes, Or4b1, Prkca, Npffr2, ZSCAN23, Gdpd5, Slc38a3, Mbd5, Slco2b1, Samd4, Rnf169, Plscr5, Or10w1,
PRAMEF15, Zfp691, Uxs1, Lrrc8b, Gorasp2, Hpcal1, Rrp9, Cd6, Golga7b, S1pr2, OR51V1, Rp1l1, Cenpw, Wdr55, Dixdc1, Naalad2, Zp3, Oma1, Rabep1, Rtn1, Cnot4, Slc15a2, Gclc, Chd1, Ptpn18,
Mbd6, Nos1ap, Or4c12, Pip5k1c, OR10R2, Il17c, OR5H14, Rxfp2, Or6c65, Ccng2, Wdr70, Vill, Rfxap, Cad, Mrm1, Cacng1, CYP2C18, Tril, Coro2b, Wnt8b, TAS2R41, Cacnb1, Slc37a4, Xirp2, Elmod2,
Mmrn1, Ltv1, Tmem37, Plekhb1, Tcf23, DEFB110, Eif2ak1, Lrp4, Megf8, Mpv17, Bex1, Lelp1, Gbp4, Acad10, Lypla2, Dnah1, Mphosph8, Hinfp, Synpo2l, Fmnl2, Fam8a1, Ankrd49, Ncf1, Aftph, Oca2,
Myof, Rrm1, OR4K14, Anxa4, Gcg, Vps36, ZNF461, Grsf1, Ctnnb1, Tinag, Luzp1, Cpne9, Cyp19a1, Dock9, Prkch, Prkdc, Grm1, Mpzl3, Myf6, KIAA1614, Grpel2, ADH1A, Ptgdr, Ahsp, Nmt1,
HBG2, Il20rb, Naa40, Pou5f2, Snd1, Rnf217, Mical2, Parm1, Mill2, Kcna6, Pvrig, Snx2, Dyrk1b, Pex11b, Srl, Tfap4, Rpl17, Rab3il1, Sec61a1, ZNF780B, Ssr2, Cox6b2, Abi3bp, Zswim7, Irgc,
P2RY11, Rab18, Msgn1, Capns1, Ppp5c, Atp8b2, St3gal3, Evi2a, Slc5a11, Slc30a3, Or6k6, C8b, Preb, Pamr1, Ppp3cb, Cdc23, Apobec1, Fgf15, Ldhal6b, Dlat, Cmtm7, Hif3a, Pkhd1, Matn1, TBC1D26,
Gnpda1, Gpr139, Nav2, Mt4, Stx17, SPATA12, Calml3, Akap9, Lrch1, Ikbkb, Brix1, Lhx5, Oit3, Sprr1b, Eif2s1, Robo1, Abcb1b, Rinl, Tlr2, Git1, Shisa2, Scyl3, ZNF572, Dbr1, Prr11,
Ust, Slc25a31, Ahnak, Prdm11, KIR2DS4, Pja2, ZNF804B, Fsd1l, Cwf19l2, Socs4, Atxn2l, Kcnn1, Inpp5b, Flg2, Rs1, Cnbp, MAGEA11, Trim34a, Sprr3, Cxcr4, Prdx3, Tomm40l, Trim8, Lama2, ZNF765,
Pcgf5, Pygo1, Ints4, Sncaip, Esyt3, Ccr1, Or51b4, ZNF395, Ddx50, Serbp1, Rpl10l, Caprin2, Tmem171, Usp54, OR2A1, Foxi2, Pcm1, Fzd3, Dpy19l1, Gpr4, Stard10, Six5, Nlrp1a, Arhgef17, CYP27C1,
Baat, Six3, Rpl34, Olfm2, Rabgap1l, Atrnl1, Hoxb1, Dsel, Wnk3, Zfp28, Itga10, Hspg2, Cdh6, Ptprh, Tbx19, Mpzl1, Sec14l5, Myo7b, Prepl, Phldb3, Snn, Cxcl14, Rxfp4, Nusap1, Ddc,
ZNF416, Dctpp1, Hnf1b, Tmco4, Mbd3l2, Syt7, Snapc1, Azin1, Rab31, Cxcl3, Myoz2, Kctd15, Cav1, Tmem127, Ppcs, Adam7, Zcwpw1, Cep120, Fbxo27, Degs2, PRAMEF13, Zbtb17, Or4d10, Pcdhac2, Ifit1,
Cables1, Heatr4, Plxna1, Twf2, Pcdhga7, Alg6, Scyl2, Gipc2, Psmd11, Akirin2, Tmem86a, PGA4, Vcp, Ikzf5, Myl12a, Serpinb10, Zfp574, Ing1, Rimklb, Ttc9, ZNF708, Slc4a7, Tcf19, Antxr2, Spire1,
Nkx3-1, OR5H6, Zfp575, Alx1, Cadm1, Pnpo, ZNF225, CALML5, Lyrm2, Extl1, Cpvl, Tfam, Ostm1, Agbl5, Rgs5, OR5H1, Scoc, Galr1, Sack1b, Hmg20b, Ssbp3, Gsta1, OR10K1, Gtpbp2, Cpd,
Ubr2, Slc10a4, Mdn1, St6galnac2, Srp14, IGFL1, Tbx2, Dnaja3, Nts, Fam13b, Aldh1a2, Apbb2, Sox1, Rab32, Cox8a, Alpk2, Rnaseh1, St3gal6, Raver2, ZSCAN16

Study: PMID:26348894
